# HP_ENDOCARDIAL_FIBROELASTOSIS

Organism: Homo sapiens
Source: MSigDB 2026.2.Hs, Human Phenotype Ontology

Endocardial fibroelastosis. Diffuse thickening of the ventricular endocardium and by associated myocardial dysfunction [PMID:23109776]

Members (8):
- ACTN2 (actinin alpha 2)
- CSRP3 (cysteine and glycine rich protein 3)
- GJA5 (gap junction protein alpha 5)
- IDUA (alpha-L-iduronidase)
- MCM10 (minichromosome maintenance 10 replication initiation factor)
- NEXN (nexilin F-actin binding protein)
- SLC22A5 (solute carrier family 22 member 5)
- TAFAZZIN (tafazzin, phospholipid-lysophospholipid transacylase)

Exact source: HP:0001706
